Organism: Homo sapiens
Source: Human Protein Atlas

Genes (342):
- ABCB1: (group enriched, 17.9 nTPM)
- ABLIM1: (group enriched, 63.7 nTPM)
- ACKR2: (group enriched, 1.0 nTPM)
- ACKR3: (group enriched, 4.7 nTPM)
- ACOT7: (group enriched, 40.3 nTPM)
- ADA (adenosine deaminase): (group enriched, 90.4 nTPM)
- ADAMTS1: (group enriched, 6.6 nTPM)
- AK8: (group enriched, 3.1 nTPM)
- ANO9: (group enriched, 4.1 nTPM)
- ANXA2R: (group enriched, 24.9 nTPM)
- APMAP: (group enriched, 344.4 nTPM)
- APOBEC3H: (group enriched, 19.8 nTPM)
- APOC2: (lineage enriched, 3.2 nTPM)
- AREG: (group enriched, 3.8 nTPM)
- ARHGAP26: (group enriched, 9.9 nTPM)
- ATP8B4: (group enriched, 11.0 nTPM)
- AXL: (group enriched, 11.3 nTPM)
- B3GALNT1 (beta-1,3-N-acetylgalactosaminyltransferase 1 (Globoside blood group)): (group enriched, 22.1 nTPM)
- B4GALT6 (beta-1,4-galactosyltransferase 6): (lineage enriched, 1.4 nTPM)
- BAALC: (lineage enriched, 3.7 nTPM)
- BEX2: (group enriched, 62.2 nTPM)
- BEX5: (group enriched, 10.1 nTPM)
- BGLAP: (group enriched, 1.8 nTPM)
- BIN1: (group enriched, 179.5 nTPM)
- C12orf71 (chromosome 12 open reading frame 71): (lineage enriched, 1.0 nTPM)
- C1orf21: (group enriched, 2.6 nTPM)
- C3orf18: (group enriched, 2.0 nTPM)
- CABLES1: (lineage enriched, 1.2 nTPM)
- CAPN12: (group enriched, 25.6 nTPM)
- CBR3: (group enriched, 11.5 nTPM)
- CCDC146: (group enriched, 5.4 nTPM)
- CCDC200: (group enriched, 7.2 nTPM)
- CCL25 (C-C motif chemokine ligand 25): (lineage enriched, 3.5 nTPM)
- CCL5: (group enriched, 2043.0 nTPM)
- CCNJL: (group enriched, 4.0 nTPM)
- CD160: (group enriched, 86.1 nTPM)
- CD2: (group enriched, 1110.8 nTPM)
- CD226: (group enriched, 29.7 nTPM)
- CD247: (group enriched, 213.0 nTPM)
- CD38: (group enriched, 18.3 nTPM)
- CD3E: (group enriched, 203.3 nTPM)
- CD69 (CD69 molecule): (group enriched, 26.8 nTPM)
- CD7: (group enriched, 232.4 nTPM)
- CD96: (group enriched, 79.7 nTPM)
- CDC20 (cell division cycle 20): (group enriched, 9.6 nTPM)
- CDC25B (cell division cycle 25B): (group enriched, 18.1 nTPM)
- CDC6: (group enriched, 1.5 nTPM)
- CDCA5: (group enriched, 2.8 nTPM)
- CDHR1: (lineage enriched, 7.5 nTPM)
- CDK20: (group enriched, 3.6 nTPM)
- CDKN3: (group enriched, 6.2 nTPM)
- CDR2: (group enriched, 4.3 nTPM)
- CEP70: (group enriched, 2.2 nTPM)
- CEP72: (group enriched, 4.5 nTPM)
- CEP78: (group enriched, 39.2 nTPM)
- CHMP4C: (lineage enriched, 1.9 nTPM)
- CHST2: (group enriched, 4.9 nTPM)
- CKMT2: (lineage enriched, 1.1 nTPM)
- CNNM2 (cyclin and CBS domain divalent metal cation transport mediator 2): (lineage enriched, 1.5 nTPM)
- CNR2 (cannabinoid receptor 2): (group enriched, 19.4 nTPM)
- COX6A2: (lineage enriched, 15.0 nTPM)
- CRACR2B: (group enriched, 1.7 nTPM)
- CRTAM: (group enriched, 54.1 nTPM)
- CSF2: (lineage enriched, 6.3 nTPM)
- CST7: (group enriched, 657.1 nTPM)
- CTSW: (group enriched, 2280.8 nTPM)
- CXCR3: (group enriched, 199.6 nTPM)
- CYTL1: (lineage enriched, 27.1 nTPM)
- DACH1: (group enriched, 5.7 nTPM)
- DENND2D: (group enriched, 279.1 nTPM)
- DHRS3: (group enriched, 41.2 nTPM)
- DLL1: (lineage enriched, 3.3 nTPM)
- DMKN: (group enriched, 11.7 nTPM)
- DNA2: (lineage enriched, 1.9 nTPM)
- DNAI2: (lineage enriched, 3.8 nTPM)
- DNAI4: (lineage enriched, 3.8 nTPM)
- DOCK9: (group enriched, 6.1 nTPM)
- DOK7: (group enriched, 1.9 nTPM)
- DPEP3: (group enriched, 1.8 nTPM)
- DTX3: (group enriched, 1.0 nTPM)
- DUSP2: (group enriched, 148.3 nTPM)
- EFHC2 (EF-hand domain containing 2): (group enriched, 5.8 nTPM)
- ELAPOR2: (group enriched, 2.3 nTPM)
- ELOVL6: (group enriched, 3.3 nTPM)
- ENG: (group enriched, 7.6 nTPM)
- ENSG00000255641: (lineage enriched, 135.0 nTPM)
- ENSG00000258989: (group enriched, 1.2 nTPM)
- ENSG00000267618: (lineage enriched, 1.2 nTPM)
- EOMES: (group enriched, 33.0 nTPM)
- ERCC6L: (lineage enriched, 1.7 nTPM)
- EVA1C: (group enriched, 3.2 nTPM)
- EXOC1L: (lineage enriched, 1.9 nTPM)
- F2R: (group enriched, 7.0 nTPM)
- FAM107B: (group enriched, 54.0 nTPM)
- FASLG: (group enriched, 41.6 nTPM)
- FBXO32: (group enriched, 3.2 nTPM)
- FCRL3: (group enriched, 20.5 nTPM)
- FCRL6: (group enriched, 51.5 nTPM)
- FHL1: (group enriched, 36.3 nTPM)
- FRMPD1: (group enriched, 1.5 nTPM)
- FSD1: (group enriched, 5.4 nTPM)
- FUT8: (group enriched, 14.8 nTPM)
- FXYD2 (FXYD domain containing ion transport regulator 2): (group enriched, 9.6 nTPM)
- FXYD7: (group enriched, 52.3 nTPM)
- FYN: (group enriched, 69.0 nTPM)
- FZD6: (lineage enriched, 4.0 nTPM)
- GABARAPL1 (GABA type A receptor associated protein like 1): (group enriched, 22.6 nTPM)
- GALNT6: (group enriched, 15.7 nTPM)
- GATA3: (group enriched, 39.6 nTPM)
- GFAP: (group enriched, 1.7 nTPM)
- GFOD1: (group enriched, 13.1 nTPM)
- GIMAP1-GIMAP5: (group enriched, 69.8 nTPM)
- GIMAP6: (group enriched, 217.7 nTPM)
- GIMAP7: (group enriched, 1124.1 nTPM)
- GLB1L2: (group enriched, 3.1 nTPM)
- GMPR: (group enriched, 9.6 nTPM)
- GNAI1: (lineage enriched, 12.8 nTPM)
- GNLY: (group enriched, 17662.2 nTPM)
- GOLGA6L4: (group enriched, 2.3 nTPM)
- GOLGA8O: (group enriched, 2.3 nTPM)
- GPR137C: (group enriched, 1.5 nTPM)
- GPR18: (group enriched, 53.1 nTPM)
- GPR68: (group enriched, 20.2 nTPM)
- GPR82 (G protein-coupled receptor 82): (group enriched, 10.8 nTPM)
- GRAMD2B: (group enriched, 1.1 nTPM)
- GUCY1A1: (group enriched, 8.3 nTPM)
- GZMA (granzyme A): (group enriched, 720.7 nTPM)
- GZMK: (group enriched, 506.4 nTPM)
- GZMM: (group enriched, 195.3 nTPM)
- HAVCR2: (group enriched, 76.0 nTPM)
- HECTD2 (HECT domain E3 ubiquitin protein ligase 2): (lineage enriched, 2.9 nTPM)
- HEG1: (group enriched, 2.1 nTPM)
- HEMGN: (group enriched, 2.0 nTPM)
- HOPX: (group enriched, 783.5 nTPM)
- HOXA1: (group enriched, 4.8 nTPM)
- HOXA10: (group enriched, 10.7 nTPM)
- HOXA7: (lineage enriched, 4.7 nTPM)
- HOXA9: (group enriched, 11.6 nTPM)
- HSD17B14: (group enriched, 4.8 nTPM)
- IFITM1: (group enriched, 4694.8 nTPM)
- IFITM3: (group enriched, 928.9 nTPM)
- IFNL1: (group enriched, 4.6 nTPM)
- IGFBP4: (group enriched, 37.1 nTPM)
- IGLV3-12 (immunoglobulin lambda variable 3-12): (group enriched, 5.7 nTPM)
- IKZF2: (group enriched, 5.8 nTPM)
- IL12RB2: (group enriched, 15.9 nTPM)
- IL18RAP: (group enriched, 120.7 nTPM)
- IL2RB: (group enriched, 184.0 nTPM)
- IL7R: (group enriched, 113.4 nTPM)
- INCENP: (group enriched, 1.1 nTPM)
- ISYNA1: (group enriched, 14.5 nTPM)
- ITGA6: (group enriched, 7.3 nTPM)
- ITK: (group enriched, 28.7 nTPM)
- ITM2A: (group enriched, 130.9 nTPM)
- JAKMIP2: (group enriched, 7.0 nTPM)
- KANK3: (group enriched, 1.2 nTPM)
- KATNIP: (group enriched, 5.0 nTPM)
- KIF20A (kinesin family member 20A): (group enriched, 6.7 nTPM)
- KIF21A: (group enriched, 3.0 nTPM)
- KIR2DL4: (lineage enriched, 8.0 nTPM)
- KIT: (group enriched, 11.1 nTPM)
- KLHL25: (group enriched, 2.6 nTPM)
- KLRB1: (group enriched, 758.3 nTPM)
- KLRC1: (group enriched, 368.5 nTPM)
- KLRC2: (group enriched, 84.6 nTPM)
- KLRC3 (killer cell lectin like receptor C3): (lineage enriched, 63.5 nTPM)
- KLRC4: (group enriched, 4.8 nTPM)
- KLRD1: (group enriched, 737.5 nTPM)
- KLRF1: (lineage enriched, 665.9 nTPM)
- KLRF2 (killer cell lectin like receptor F2): (group enriched, 3.1 nTPM)
- KLRK1: (group enriched, 335.6 nTPM)
- KRABD1: (lineage enriched, 4.0 nTPM)
- LAT: (group enriched, 114.7 nTPM)
- LAX1: (group enriched, 5.3 nTPM)
- LCK: (group enriched, 627.6 nTPM)
- LDB2: (lineage enriched, 2.0 nTPM)
- LDLRAP1: (group enriched, 39.5 nTPM)
- LGALS9B: (lineage enriched, 13.3 nTPM)
- LGALS9C: (group enriched, 5.5 nTPM)
- LINGO2: (lineage enriched, 1.3 nTPM)
- LIPC: (group enriched, 1.5 nTPM)
- LLGL2: (group enriched, 2.1 nTPM)
- LPIN2: (group enriched, 13.3 nTPM)
- LRRC37B: (group enriched, 5.2 nTPM)
- MAFF: (group enriched, 21.1 nTPM)
- MAP3K21: (lineage enriched, 1.6 nTPM)
- MATK: (group enriched, 77.1 nTPM)
- MB: (lineage enriched, 1.3 nTPM)
- MDC1: (lineage enriched, 3.2 nTPM)
- MFGE8: (group enriched, 7.7 nTPM)
- MLLT3: (group enriched, 5.1 nTPM)
- MMRN1: (group enriched, 6.3 nTPM)
- MTURN: (group enriched, 2.1 nTPM)
- MYO6: (group enriched, 2.9 nTPM)
- MYPN (myopalladin): (group enriched, 1.4 nTPM)
- NAP1L3: (group enriched, 3.1 nTPM)
- NBPF15 (NBPF member 15): (group enriched, 2.3 nTPM)
- NCALD: (group enriched, 87.3 nTPM)
- NCAM1: (lineage enriched, 53.9 nTPM)
- NCR1: (lineage enriched, 1.1 nTPM)
- NCR2: (group enriched, 1.7 nTPM)
- NDE1 (nudE neurodevelopment protein 1): (group enriched, 8.6 nTPM)
- NEIL1: (group enriched, 16.3 nTPM)
- NFILZ: (lineage enriched, 14.5 nTPM)
- NKG7 (natural killer cell granule protein 7): (group enriched, 4809.3 nTPM)
- NMT2: (group enriched, 20.9 nTPM)
- NMUR1: (group enriched, 10.9 nTPM)
- NOP53: (group enriched, 97.4 nTPM)
- NR1I2: (lineage enriched, 2.9 nTPM)
- ORAI2: (group enriched, 8.3 nTPM)
- P2RY11: (group enriched, 13.9 nTPM)
- P3H4: (group enriched, 8.5 nTPM)
- PAQR6: (lineage enriched, 5.7 nTPM)
- PAWR: (group enriched, 1.4 nTPM)
- PBXIP1: (group enriched, 57.0 nTPM)
- PDE6G: (group enriched, 220.8 nTPM)
- PDGFD: (group enriched, 17.1 nTPM)
- PDZK1: (lineage enriched, 4.2 nTPM)
- PLCG1: (group enriched, 3.4 nTPM)
- PLCXD2: (group enriched, 1.1 nTPM)
- PLD6: (group enriched, 6.2 nTPM)
- PLEKHA1 (pleckstrin homology domain containing A1): (group enriched, 22.0 nTPM)
- PLEKHF1: (group enriched, 82.6 nTPM)
- PLEKHG3: (group enriched, 9.0 nTPM)
- PLK2: (lineage enriched, 9.1 nTPM)
- PLS1: (group enriched, 3.0 nTPM)
- PLS3: (group enriched, 3.8 nTPM)
- POGLUT2: (group enriched, 3.4 nTPM)
- PPP1R9A: (group enriched, 10.3 nTPM)
- PPP2R2B: (group enriched, 2.9 nTPM)
- PRDM16: (lineage enriched, 2.4 nTPM)
- PRF1: (group enriched, 657.0 nTPM)
- PRKCH: (group enriched, 113.1 nTPM)
- PRKCQ: (group enriched, 13.3 nTPM)
- PRRT2: (lineage enriched, 3.3 nTPM)
- PRSS23: (group enriched, 34.2 nTPM)
- PRTFDC1: (lineage enriched, 4.5 nTPM)
- PTGDR: (group enriched, 90.5 nTPM)
- PTPN4: (group enriched, 24.5 nTPM)
- PTPN7: (group enriched, 39.9 nTPM)
- PVRIG: (group enriched, 335.0 nTPM)
- PYHIN1: (group enriched, 36.8 nTPM)
- RAB38: (lineage enriched, 18.0 nTPM)
- RADX: (group enriched, 1.0 nTPM)
- RALGDS (ral guanine nucleotide dissociation stimulator): (group enriched, 9.1 nTPM)
- RAMP1: (lineage enriched, 70.4 nTPM)
- RCN3: (group enriched, 1.8 nTPM)
- RGS3: (group enriched, 42.5 nTPM)
- RGS9: (group enriched, 4.0 nTPM)
- RLN2: (group enriched, 3.5 nTPM)
- ROM1: (group enriched, 2.7 nTPM)
- RTKN: (group enriched, 2.3 nTPM)
- S100A13: (group enriched, 33.3 nTPM)
- SACK1D: (group enriched, 1.1 nTPM)
- SALL4: (lineage enriched, 2.5 nTPM)
- SAMD11: (lineage enriched, 1.3 nTPM)
- SAMD3: (group enriched, 128.7 nTPM)
- SATB1: (group enriched, 61.0 nTPM)
- SCML4 (Scm polycomb group protein like 4): (group enriched, 53.5 nTPM)
- SDR42E1: (group enriched, 2.0 nTPM)
- SERPINE1: (lineage enriched, 9.5 nTPM)
- SERPINE2: (group enriched, 23.3 nTPM)
- SESN1: (group enriched, 59.1 nTPM)
- SH2D1A: (group enriched, 128.5 nTPM)
- SH2D1B (SH2 domain containing 1B): (group enriched, 377.4 nTPM)
- SH2D2A: (group enriched, 28.5 nTPM)
- SHISAL2A: (group enriched, 5.9 nTPM)
- SLA2: (group enriched, 39.2 nTPM)
- SLC25A42: (group enriched, 1.8 nTPM)
- SLC9B2: (group enriched, 11.9 nTPM)
- SLCO4C1: (group enriched, 2.6 nTPM)
- SLFN13: (group enriched, 5.3 nTPM)
- SLFN5: (group enriched, 42.4 nTPM)
- SLIT3: (lineage enriched, 1.2 nTPM)
- SPEF2: (group enriched, 3.0 nTPM)
- SPINK2: (lineage enriched, 143.9 nTPM)
- SPRED2: (group enriched, 1.9 nTPM)
- SPTSSB (serine palmitoyltransferase small subunit B): (lineage enriched, 329.8 nTPM)
- ST6GALNAC6: (group enriched, 23.7 nTPM)
- STAC: (group enriched, 1.3 nTPM)
- STAP2: (group enriched, 8.0 nTPM)
- STAT4: (group enriched, 76.7 nTPM)
- STEAP3: (group enriched, 1.3 nTPM)
- STYK1: (lineage enriched, 12.5 nTPM)
- SYCE2: (lineage enhanced, 2.7 nTPM)
- TBKBP1: (group enriched, 1.0 nTPM)
- TBX21: (group enriched, 14.3 nTPM)
- TC2N: (group enriched, 39.3 nTPM)
- TCF7: (group enriched, 43.1 nTPM)
- TEX52: (lineage enriched, 1.1 nTPM)
- TGFBR3: (group enriched, 16.7 nTPM)
- TIE1: (group enriched, 2.5 nTPM)
- TMEM200A: (lineage enriched, 4.0 nTPM)
- TMEM213: (group enriched, 1.9 nTPM)
- TMEM44: (group enriched, 8.3 nTPM)
- TMIGD2: (group enriched, 89.3 nTPM)
- TNFRSF11A: (lineage enriched, 2.3 nTPM)
- TNFRSF18: (group enriched, 184.9 nTPM)
- TNFRSF9 (TNF receptor superfamily member 9): (group enriched, 5.1 nTPM)
- TNFSF11: (lineage enriched, 9.9 nTPM)
- TOX: (group enriched, 18.4 nTPM)
- TPD52: (group enriched, 15.0 nTPM)
- TPX2: (group enriched, 3.6 nTPM)
- TRAJ49: (group enriched, 104.5 nTPM)
- TRAJ61: (group enriched, 4.3 nTPM)
- TRBJ1-4: (group enriched, 133.8 nTPM)
- TRBJ1-5: (group enriched, 364.9 nTPM)
- TRBJ2-2P (T cell receptor beta joining 2-2P (non-functional)): (group enriched, 993.0 nTPM)
- TRBJ2-3: (group enriched, 937.1 nTPM)
- TRDC: (group enriched, 2250.7 nTPM)
- TRDJ1: (group enriched, 5170.0 nTPM)
- TRDJ2: (group enriched, 3000.7 nTPM)
- TRDJ4: (group enriched, 282.3 nTPM)
- TRGC1: (group enriched, 18.2 nTPM)
- TRGJP1: (lineage enriched, 1154.6 nTPM)
- TRGJP2: (group enriched, 187.8 nTPM)
- TRIB2: (group enriched, 19.3 nTPM)
- TRIM54: (lineage enriched, 3.6 nTPM)
- TSC22D1: (group enriched, 16.8 nTPM)
- TSPAN2: (group enriched, 86.6 nTPM)
- TSPAN4: (group enriched, 95.8 nTPM)
- TSPAN5: (group enriched, 3.9 nTPM)
- TTC24: (group enriched, 3.7 nTPM)
- TTC38: (group enriched, 38.1 nTPM)
- TTC39B: (group enriched, 8.1 nTPM)
- TUBA8: (group enriched, 10.4 nTPM)
- TXK: (group enriched, 118.7 nTPM)
- TYMS: (group enriched, 6.8 nTPM)
- UBE2C (ubiquitin conjugating enzyme E2 C): (group enriched, 2.1 nTPM)
- VANGL1: (group enriched, 6.2 nTPM)
- WNT11: (lineage enriched, 2.9 nTPM)
- XCL1: (lineage enriched, 88.6 nTPM)
- XCL2 (X-C motif chemokine ligand 2): (lineage enriched, 424.2 nTPM)
- ZAP70: (group enriched, 112.8 nTPM)
- ZBTB16 (zinc finger and BTB domain containing 16): (group enriched, 10.0 nTPM)
- ZMAT4: (lineage enriched, 8.6 nTPM)
- ZNF324B: (lineage enriched, 4.1 nTPM)
- ZNF365: (group enriched, 6.4 nTPM)
- ZNF549: (group enriched, 11.3 nTPM)
- ZNF600: (group enriched, 52.5 nTPM)
- ZNF726: (group enriched, 3.3 nTPM)
- ZNF831: (group enriched, 1.2 nTPM)

Gene class: Elevated expression in NK-cells (blood lineage)
